Set: ptk6
Organism: Homo sapiens
Source: Harmonizome dataset GeneRIF Biological Term Annotations
Set type: biological term
Association: gene-biological term associations from literature-supported statements describing functions of genes
Measurement: association by literature curation
protein tyrosine kinase 6. The protein encoded by this gene is a cytoplasmic nonreceptor protein kinase which may function as an intracellular signal transducer in epithelial tissues. Overexpression of this gene in mammary epithelial cells leads to sensitization of the cells to epidermal growth factor and results in a partially transformed phenotype. Expression of this gene has been detected at low levels in some breast tumors but not in normal breast tissue. The encoded protein has been shown to undergo autophosphorylation. Alternative splicing results in multiple transcript variants. [provided by RefSeq, Jan 2012] (NCBI Entrez Gene Database, 5753)

Genes (11):
- EGF (epidermal growth factor)
- HSP90AA1 (heat shock protein 90 alpha family class A member 1)
- EGFR (epidermal growth factor receptor)
- ERBB2 (erb-b2 receptor tyrosine kinase 2)
- HIF1A (hypoxia inducible factor 1 subunit alpha)
- CTNNB1 (catenin beta 1)
- PTK6 (protein tyrosine kinase 6)
- CBL (Cbl proto-oncogene)
- ARAP1 (ArfGAP with RhoGAP domain, ankyrin repeat and PH domain 1)
- BCAR1 (BCAR1 scaffold protein, Cas family member)
- HSP90AB1 (heat shock protein 90 alpha family class B member 1)
